# MP:0005344 increased circulating bilirubin level

Organism: Mus musculus
Source: Enrichr library MGI Mammalian Phenotype 2017
Set type: genes associated with a phenotype

Genes (54):
Pfkm, Hnf1a, Degs1, Il2, Add2, Adgrf5, Rint1, Hk1, Uggt1, C3, Zbtb20, Gpi1, Abcc3, Psph, Rasa3, Sptb, Rdx, Ank1, Clpp, Hadha, Wwox, Nr1h4, Pklr, Pon3, Cyp27b1,
Atp11c, Sik3, Entpd5, Gnb1l, Galnt3, Dnaja4, Spta1, Prkag1, SLCO1B1, Spns2, Hnf4a, Ldha, Abcb4, Bbs4, Lrp6, Prkab1, Prelp, Atp8b1, Mast2, Cenpo, Abcg2, Zdhhc13, Abcc2, Fbxo7, Fabp1,
Usp33, Nfe2l2, Acsl5, Fah
